Organism: Schizosaccharomyces pombe
Source: PomBase single-locus phenotype annotations

Genes whose perturbation gives this phenotype (5):
- adh1AS (ncRNA): adh1AS-deltapromoter (partial_nucleotide_deletion, Not assayed or wild type, Western blot assay) PMID:23223230
- caf1 (CCR4-NOT core DEDD family RNase subunit Caf1): caf1delta (deletion, Western blot assay) PMID:39761853
- ccr4 (CCR4-Not complex subunit Ccr4): ccr4delta (deletion, Western blot assay) PMID:39761853
- sod1 (superoxide dismutase Sod1): sod1-nmt1(3'UTR) (other, Not assayed or wild type, Western blot assay) PMID:39761853
- zhf1 (ER zinc importer, CDF family, Zhf1): zhf1delta (deletion, Western blot assay) PMID:18637840

Phenotype: increased protein level during cellular response to zinc ion starvation
A cell phenotype observed in the vegetative growth phase of the life cycle in which the amount of protein measured in a cell during a cellular response to zinc ion starvation is higher than normal. Total protein or a specific protein may be affected.
Identifier: FYPO:0001551
Synonyms: increased protein level during cellular response to zinc ion depletion; increased protein level during cellular response to zinc ion deprivation; increased protein level during cellular response to zinc ion starvation during vegetative growth; increased protein level during cellular response to zinc starvation
Parent terms: is a increased protein level during vegetative growth
